Phenotype: inviable stubby binucleate vegetative cell
Species: Schizosaccharomyces pombe
Database: PomBase single-locus phenotype annotations
Description: A cell morphology phenotype in which a vegetatively growing cell is inviable and has two nuclei, and the cell diameter is larger than normal and the cell length is shorter than normal.
Identifier: FYPO:0006262
Synonyms: inviable stubby binucleate cell during vegetative growth; inviable watermelon-shaped binucleate vegetative cell; lethal; stubby binucleate vegetative cell; stubby binucleate inviable vegetative cell
Parent terms: is a binucleate vegetative cell; is a inviable stubby multinucleate vegetative cell

Genes whose perturbation gives this phenotype (1):
- nak1 (PAK-like kinase Nak1): nak1-K39R-orb6 (fusion_or_chimera, Ectopic, microscopy) PMID:20805322
